RPL27AP6 (Homo sapiens): relations recorded in curated interaction databases

RPL27AP6 interacts with CEP250 (BioGRID) [PMID 23443559]; CEP57 (BioGRID) [PMID 23443559]; TP53 (BioGRID) [PMID 23443559]; TUBG1 (BioGRID) [PMID 23443559]; TUBGCP3 (BioGRID) [PMID 23443559].